# (3R)-3-hydroxyacyl-CoA dehydrogenase (NAD+) activity

Organism: Bos taurus
Source: Gene Ontology annotations
Aspect: molecular function
Evidence codes: IEA electronic annotation

Catalysis of the reaction: a (3R)-3-hydroxyacyl-CoA + NAD+ = a 3-oxoacyl-CoA + NADH + H+.

Genes annotated directly (2):
- HSD17B4 (hydroxysteroid 17-beta dehydrogenase 4): enables, IEA
- HSD17B8 (hydroxysteroid 17-beta dehydrogenase 8): enables, IEA

Identifier: GO:0106386
Synonyms: (3R)-hydroxyacyl-CoA dehydrogenase (NAD) activity; (3R)-hydroxyacyl-CoA dehydrogenase (NAD+) activity
Parent terms: is a oxidoreductase activity, acting on the CH-OH group of donors, NAD or NADP as acceptor
